Set: PMC10290283-biol-2022-0622-sm3.pdf-29-OLIG3 OLIG3
Species: Homo sapiens
Database: Enrichr library Rummagene transcription factors
Study: PMC10290283
Set type: gene sets mined from supplementary tables of open-access papers
Resource: https://rummagene.com/

Genes (47):
- AP1M2 (adaptor related protein complex 1 subunit mu 2)
- ATP6V1G2 (ATPase H+ transporting V1 subunit G2)
- BORCS8-MEF2B (BORCS8-MEF2B readthrough)
- CT47A1 (cancer/testis antigen family 47 member A1)
- CT47A10 (cancer/testis antigen family 47 member A10)
- CT47A11 (cancer/testis antigen family 47 member A11)
- CT47A12 (cancer/testis antigen family 47 member A12)
- CT47A2 (cancer/testis antigen family 47 member A2)
- CT47A3 (cancer/testis antigen family 47 member A3)
- CT47A4 (cancer/testis antigen family 47 member A4)
- CT47A5 (cancer/testis antigen family 47 member A5)
- CT47A6 (cancer/testis antigen family 47 member A6)
- CT47A7 (cancer/testis antigen family 47 member A7)
- CT47A8 (cancer/testis antigen family 47 member A8)
- CT47A9 (cancer/testis antigen family 47 member A9)
- CT47B1 (cancer/testis antigen family 47 member B1)
- CT47C1 (cancer/testis antigen family 47 member C1)
- DMRTC1 (DMRT like family C1)
- DMRTC1B (DMRT like family C1B)
- DSG3 (desmoglein 3)
- ESX1 (ESX homeobox 1)
- FAM156A (family with sequence similarity 156 member A)
- FAM156B (family with sequence similarity 156 member B)
- FAM236A (family with sequence similarity 236 member A)
- FAM236B (family with sequence similarity 236 member B)
- FAM236D (family with sequence similarity 236 member D)
- FETUB (fetuin B)
- FOXR2 (forkhead box R2)
- LRRC52 (leucine rich repeat containing 52)
- MBD3L1 (methyl-CpG binding domain protein 3 like 1)
- MBD3L2 (methyl-CpG binding domain protein 3 like 2)
- MBD3L2B (methyl-CpG binding domain protein 3 like 2B)
- MBD3L3 (methyl-CpG binding domain protein 3 like 3)
- MBD3L4 (methyl-CpG binding domain protein 3 like 4)
- MBD3L5 (methyl-CpG binding domain protein 3 like 5)
- MEF2B (myocyte enhancer factor 2B)
- OPN1LW (opsin 1, long wave sensitive)
- OPN1MW (opsin 1, medium wave sensitive)
- OPN1MW2 (opsin 1, medium wave sensitive 2)
- OPN1MW3 (opsin 1, medium wave sensitive 3)
- OR2J1 (olfactory receptor family 2 subfamily J member 1)
- OR2J2 (olfactory receptor family 2 subfamily J member 2)
- OR2J3 (olfactory receptor family 2 subfamily J member 3)
- PAX1 (paired box 1)
- TCL1A (TCL1 family AKT coactivator A)
- TCL1B (TCL1 family AKT coactivator B)
- TIPE2 (TNF alpha induced protein 8 like 2)
